Organism: Mus musculus
Source: MSigDB 2026.2.Mm, GO molecular function

Members (5):
- Cer1 (cerberus 1, DAN family BMP antagonist)
- Dand5 (DAN domain family member 5, BMP antagonist)
- Ihh (Indian hedgehog)
- Nbl1 (NBL1, DAN family BMP antagonist)
- Shh (sonic hedgehog signaling molecule)

Set: GOMF_MORPHOGEN_ACTIVITY
morphogen activity
Exact source: GO:0016015
